Organism: Homo sapiens
Source: miEAA, miRTarBase mature

microRNAs (1):
hsa-miR-186-5p

microRNA set: PROCA1
